# CTC-512J12.4

Organism: Homo sapiens
Source: miEAA, NPInter precursor

microRNAs (2):
hsa-mir-107 hsa-mir-6838
